# Epidermal Hyperplasia MP:0001222

Organism: Mus musculus
Source: Enrichr library MGI Mammalian Phenotype Level 4 2024
Set type: genes associated with a phenotype
Resource: http://www.informatics.jax.org/

Genes (62):
Acer1 Akt1 Ass1 Cask Cav1 Cd109 Chuk Cst6 Ctse Ctsl Cyld Dgat1 Dkc1 Dsg4 Ercc3 Errfi1 Fbxo11 Fgfr2 Foxp3 Gjb3 Gk5 Gpx8 Grhl3 Gsdma Gtf2ird1
Hr Itgb2 Jag2 Krt10 Krt2 Lamc2 Lbr Lmna Lrig1 Mapk9 Nfkbiz Pkp3 Pla2g4e Plcl1 Pnpla1 Ppard Ppp1r13l Ppp2r5a Prkca Prkch Ptch2 Rabgef1 Rag1 Rassf9 Dsc1
Rela Relb Ripk4 Sav1 Sdr9c7 Sfn Sharpin Shh Sox21 Wdr1 Xpc Zdhhc13
